# Valproic Acid

Organism: Homo sapiens
Source: Harmonizome dataset CTD Gene-Chemical Interactions
Set type: chemical
Association: gene-chemical associations by manual literature curation
Measurement: association by literature curation

A branched-chain saturated fatty acid that comprises of a propyl substituent on a pentanoic acid stem. (Chemical Entities of Biological Interest Ontology, CHEBI_39867)

Genes (137):
- FAS (Fas cell surface death receptor)
- LHB (luteinizing hormone subunit beta)
- CDH1 (cadherin 1)
- CYP17A1 (cytochrome P450 family 17 subfamily A member 1)
- ENO2 (enolase 2)
- HSD3B2 (hydroxy-delta-5-steroid dehydrogenase, 3 beta- and steroid delta-isomerase 2)
- MAPK3 (mitogen-activated protein kinase 3)
- MYB (MYB proto-oncogene, transcription factor)
- CPS1 (carbamoyl-phosphate synthase 1)
- IL6 (interleukin 6)
- PAX3 (paired box 3)
- BCL2L2 (BCL2 like 2)
- PPARG (peroxisome proliferator activated receptor gamma)
- ALB (albumin)
- PPP1R1B (protein phosphatase 1 regulatory inhibitor subunit 1B)
- CCNA1 (cyclin A1)
- HDAC2 (histone deacetylase 2)
- HDAC1 (histone deacetylase 1)
- HOXA2 (homeobox A2)
- CALB1 (calbindin 1)
- CYP2A6 (cytochrome P450 family 2 subfamily A member 6)
- NR3C1 (nuclear receptor subfamily 3 group C member 1)
- CDKN1A (cyclin dependent kinase inhibitor 1A)
- SLC5A5 (solute carrier family 5 member 5)
- UGT2B7 (UDP glucuronosyltransferase family 2 member B7)
- CYP11A1 (cytochrome P450 family 11 subfamily A member 1)
- CAT (catalase)
- VIM (vimentin)
- F13A1 (coagulation factor XIII A chain)
- DHFR (dihydrofolate reductase)
- STAR (steroidogenic acute regulatory protein)
- FOLR2 (folate receptor beta)
- CFB (complement factor B)
- SMN2 (survival of motor neuron 2, centromeric)
- CTNNB1 (catenin beta 1)
- NR1I2 (nuclear receptor subfamily 1 group I member 2)
- PRKCE (protein kinase C epsilon)
- TH (tyrosine hydroxylase)
- DPPA2 (developmental pluripotency associated 2)
- SNCA (synuclein alpha)
- TUBB3 (tubulin beta 3 class III)
- HDAC3 (histone deacetylase 3)
- TNFRSF11B (TNF receptor superfamily member 11b)
- CREB1 (cAMP responsive element binding protein 1)
- H4C16 (H4 histone 16)
- ADRB1 (adrenoceptor beta 1)
- SLC2A1 (solute carrier family 2 member 1)
- GRIN2B (glutamate ionotropic receptor NMDA type subunit 2B)
- RELA (RELA proto-oncogene, NF-kB subunit)
- SIX1 (SIX homeobox 1)
- CDKN1B (cyclin dependent kinase inhibitor 1B)
- TNFSF11 (TNF superfamily member 11)
- GAD1 (glutamate decarboxylase 1)
- CDKN2D (cyclin dependent kinase inhibitor 2D)
- BCL2 (BCL2 apoptosis regulator)
- FABP2 (fatty acid binding protein 2)
- NEFM (neurofilament medium chain)
- GLI3 (GLI family zinc finger 3)
- CYP2C9 (cytochrome P450 family 2 subfamily C member 9)
- HSP90B1 (heat shock protein 90 beta family member 1)
- EGF (epidermal growth factor)
- HDAC7 (histone deacetylase 7)
- CTAG1B (cancer/testis antigen 1B)
- PDE4A (phosphodiesterase 4A)
- TNF (tumor necrosis factor)
- PPARD (peroxisome proliferator activated receptor delta)
- MCL1 (MCL1 apoptosis regulator, BCL2 family member)
- HSPA5 (heat shock protein family A (Hsp70) member 5)
- CYP19A1 (cytochrome P450 family 19 subfamily A member 1)
- CCND1 (cyclin D1)
- SOX17 (SRY-box transcription factor 17)
- ABCC1 (ATP binding cassette subfamily C member 1 (ABCC1 blood group))
- VLDLR (very low density lipoprotein receptor)
- NEFH (neurofilament heavy chain)
- FOS (Fos proto-oncogene, AP-1 transcription factor subunit)
- NFKB1 (nuclear factor kappa B subunit 1)
- PPARA (peroxisome proliferator activated receptor alpha)
- SLC22A7 (solute carrier family 22 member 7)
- CYP2B6 (cytochrome P450 family 2 subfamily B member 6)
- IL10 (interleukin 10)
- MAPK1 (mitogen-activated protein kinase 1)
- TRADD (TNFRSF1A associated via death domain)
- TNFSF10 (TNF superfamily member 10)
- GFAP (glial fibrillary acidic protein)
- UGT1A6 (UDP glucuronosyltransferase family 1 member A6)
- WNT2 (Wnt family member 2)
- POLG (DNA polymerase gamma, catalytic subunit)
- TP63 (tumor protein p63)
- CALR (calreticulin)
- CASP8 (caspase 8)
- SLC17A7 (solute carrier family 17 member 7)
- TAC1 (tachykinin precursor 1)
- BID (BH3 interacting domain death agonist)
- ABCB1 (ATP binding cassette subfamily B member 1)
- CDKN2B (cyclin dependent kinase inhibitor 2B)
- IL5 (interleukin 5)
- GRIA1 (glutamate ionotropic receptor AMPA type subunit 1)
- BIRC5 (baculoviral IAP repeat containing 5)
- VDR (vitamin D receptor)
- NTF3 (neurotrophin 3)
- ESR2 (estrogen receptor 2)
- RELN (reelin)
- ZEB1 (zinc finger E-box binding homeobox 1)
- IFNG (interferon gamma)
- PIM1 (Pim-1 proto-oncogene, serine/threonine kinase)
- BAG1 (BAG cochaperone 1)
- CASP9 (caspase 9)
- PRKCA (protein kinase C alpha)
- ADIPOQ (adiponectin, C1Q and collagen domain containing)
- SP1 (Sp1 transcription factor)
- BCL11B (BCL11 transcription factor B)
- AKT1 (AKT serine/threonine kinase 1)
- GRIN2A (glutamate ionotropic receptor NMDA type subunit 2A)
- WFS1 (wolframin ER transmembrane glycoprotein)
- CDKN1C (cyclin dependent kinase inhibitor 1C)
- DRD2 (dopamine receptor D2)
- ELK1 (ETS transcription factor ELK1)
- POMC (proopiomelanocortin)
- H2AX (H2A.X variant histone)
- GRIK2 (glutamate ionotropic receptor kainate type subunit 2)
- GRIA2 (glutamate ionotropic receptor AMPA type subunit 2)
- GSK3B (glycogen synthase kinase 3 beta)
- ESR1 (estrogen receptor 1)
- GATA3 (GATA binding protein 3)
- CASP3 (caspase 3)
- BCL2L1 (BCL2 like 1)
- JUN (Jun proto-oncogene, AP-1 transcription factor subunit)
- CAMK2D (calcium/calmodulin dependent protein kinase II delta)
- BAX (BCL2 associated X, apoptosis regulator)
- PARP1 (poly(ADP-ribose) polymerase 1)
- BDNF (brain derived neurotrophic factor)
- DAB1 (DAB adaptor protein 1)
- H3-4 (H3.4 histone, cluster member)
- ACADM (acyl-CoA dehydrogenase medium chain)
- PLA2G4A (phospholipase A2 group IVA)
- WNT1 (Wnt family member 1)
- NAB2 (NGFI-A binding protein 2)

Link: http://ctdbase.org/detail.go?type=chem&acc=D014635
